congenital myasthenic syndrome 4A
Xenopus laevis, Alliance of Genome Resources disease annotations

A congenital myasthenic syndrome characterized by postsynaptic neuromuscular junction defects, early-onset progressive muscle weakness, and prolonged opening and activity of the acetylcholine receptor channel that has material basis in heterozygous or rarely biallelic mutation in the CHRNE gene on chromosome 17p13.

Identifier: DOID:0110678
Synonyms: CMS1A1; CMS4A; CMS Ia1; congenital myasthenic syndrome 4A, slow-channel; Congenital Myasthenic Syndrome Type Ia1; congenital myasthenic syndrometype Ia1
Parent terms: is a autosomal dominant disease; is a autosomal recessive disease; is a congenital myasthenic syndrome 4
Evidence codes: IEA electronic annotation

Associated genes (1):
- chrne.L (cholinergic receptor, nicotinic epsilon L homeolog): implicated via orthology, IEA based on CHRNE (Hsa)
